Organism: Homo sapiens
Source: miEAA, GO Annotations indirect mature

microRNAs (158):
hsa-miR-17-3p hsa-miR-6799-3p hsa-miR-4425 hsa-miR-203a-3p hsa-miR-378g hsa-miR-6745 hsa-miR-1915-3p hsa-miR-608 hsa-miR-1-3p hsa-miR-646 hsa-miR-744-5p hsa-miR-6742-3p hsa-miR-124-3p hsa-miR-4674 hsa-miR-6892-3p hsa-miR-3916 hsa-miR-6840-3p hsa-miR-106a-5p hsa-miR-92a-1-5p hsa-miR-1260b hsa-miR-544b hsa-miR-548e-5p hsa-miR-4685-3p hsa-miR-197-3p hsa-miR-8069
hsa-miR-451b hsa-miR-7162-3p hsa-miR-520b-3p hsa-miR-497-5p hsa-miR-4287 hsa-miR-1304-3p hsa-miR-1267 hsa-miR-3606-3p hsa-miR-5087 hsa-miR-4469 hsa-miR-4651 hsa-miR-302a-3p hsa-miR-6086 hsa-miR-6760-3p hsa-miR-2277-3p hsa-miR-526b-3p hsa-miR-302b-3p hsa-miR-513a-3p hsa-miR-4437 hsa-miR-302c-3p hsa-miR-4496 hsa-miR-3622a-3p hsa-miR-20a-5p hsa-miR-3120-3p hsa-miR-17-5p
hsa-miR-3125 hsa-miR-4302 hsa-miR-6783-3p hsa-miR-6779-3p hsa-miR-16-5p hsa-miR-513c-3p hsa-miR-3651 hsa-miR-6852-5p hsa-miR-19b-3p hsa-miR-4687-5p hsa-miR-769-3p hsa-miR-651-3p hsa-miR-6777-3p hsa-miR-642a-5p hsa-miR-519d-3p hsa-miR-6815-3p hsa-miR-196b-5p hsa-miR-377-5p hsa-miR-548aw hsa-miR-3692-3p hsa-miR-3622b-3p hsa-miR-30c-2-3p hsa-miR-2392 hsa-miR-4423-5p hsa-miR-6749-3p
hsa-miR-4539 hsa-miR-548aj-5p hsa-miR-6764-5p hsa-miR-195-5p hsa-miR-769-5p hsa-miR-6864-3p hsa-miR-93-5p hsa-miR-3689b-3p hsa-miR-1343-3p hsa-miR-4747-5p hsa-miR-302e hsa-miR-520a-3p hsa-miR-548x-5p hsa-miR-548g-5p hsa-miR-20b-5p hsa-miR-744-3p hsa-miR-520d-3p hsa-miR-363-5p hsa-miR-7113-3p hsa-miR-4772-3p hsa-miR-636 hsa-miR-1273h-5p hsa-miR-6890-3p hsa-miR-3689a-3p hsa-let-7b-5p
hsa-miR-6871-5p hsa-miR-19a-3p hsa-miR-6780a-5p hsa-miR-4786-5p hsa-miR-302d-3p hsa-miR-6859-5p hsa-miR-6856-5p hsa-miR-30c-1-3p hsa-miR-424-5p hsa-miR-129-2-3p hsa-miR-6501-5p hsa-miR-520c-3p hsa-miR-6499-3p hsa-miR-373-3p hsa-miR-532-3p hsa-miR-520e-3p hsa-miR-365a-3p hsa-miR-103a-3p hsa-miR-4724-5p hsa-miR-4666a-3p hsa-miR-5196-5p hsa-miR-30b-3p hsa-miR-503-5p hsa-miR-6838-5p hsa-miR-218-5p
hsa-miR-6758-5p hsa-miR-520f-3p hsa-miR-6779-5p hsa-miR-4726-3p hsa-miR-3689c hsa-miR-22-3p hsa-miR-155-5p hsa-miR-6773-3p hsa-miR-887-5p hsa-miR-129-1-3p hsa-miR-4524b-5p hsa-miR-3672 hsa-miR-4526 hsa-miR-655-5p hsa-miR-3660 hsa-miR-106b-5p hsa-miR-3173-5p hsa-miR-1468-3p hsa-miR-6867-3p hsa-miR-6505-5p hsa-miR-6788-5p hsa-miR-548f-5p hsa-miR-7158-3p hsa-miR-6879-3p hsa-miR-15a-5p
hsa-miR-331-3p hsa-miR-23b-3p hsa-miR-939-3p hsa-miR-4524a-5p hsa-miR-367-5p hsa-miR-2276-5p hsa-miR-372-3p hsa-miR-15b-5p

microRNA set: cAMP-dependent protein kinase complex (GO:0005952)
